# NCIH1155

Organism: Homo sapiens
Source: Harmonizome dataset CCLE Cell Line Gene CNV Profiles
Set type: cell line
Association: gene-cell line associations by copy number variation of gene across cell lines
Measurement: copy number variation by microarray

High copy number (268):
GOLGB1, PRR5, SH2B1, ATP2A1, LOC100289092, PRR5-ARHGAP8, DUOX2, MRPL39, PRB2, VSNL1, SMC6, RAD51AP2, CCDC169-SOHLH2, CCDC169, FAM182A, GOLGA8A, MIR1233-2, MIR1233-1, ODF4, PRB1, CACNA1D, USP17L1, LRATD1, PIR-FIGF, PIR,
CCZ1, LOC285768, USP17L3, FAM66B, GTF2H2, LOC647859, USP17L8, DCP1A, NSUN3, CYRIA, ADAM3A, DHFR2, FBXO40, STX19, SLC25A37, ARL13B, NAIP, NBAS, FAM66E, MORC1, DDX1, PROS1, GUSBP9, ZNF705B, BEND3P3,
DSG3, SPATA2L, FOXRED2, TXN2, SPATA33, CHMP1A, CDK10, EIF3D, SNX29P2, DPEP1, SNORD68, SPG7, CPNE7, RPL23AP82, RPL13, CACNG2, VPS9D1, VPS9D1-AS1, ACR, SSTR3, C1QTNF6, IL2RB, TMPRSS6, SPIRE2, URAHP,
GAS8-AS1, PRDM7, CLEC18C, DBNDD1, RAC2, MIOX, ADM2, SBF1, LMF2, ARSA, NCAPH2, MIR3909, TOM1, HMGXB4, IFT27, ANKRD11, PVALB, ZNF276, PPP6R2, HMOX1, APOL3, APOL2, AFG3L1P, NCF4, CSF2RB,
DENND6B, SHANK3, SHISAL1, SCO2, FANCA, MAPK11, PLXNB2, MAPK12, HDAC10, RASD2, APOL5, LINC00207, MB, SGSM3, CHKB-CPT1B, CPT1B, LL22NC01-81G9.3, CIMIP4, TST, MPST, NOL12, KCTD17, APOL4, APOL1, RTL6,
TCF25, CENPBD1P, MC1R, TYMP, DRC4, SAMM50, LINC00229, SCARNA23, PNPLA3, PNPLA5, PARVG, CHKB-DT, CYTH4, CHKB, SYCE3, KLHDC7B, LGALS1, ELFN2, MYCNOS, MYCN, APOL6, MAPK8IP2, MPPED1, CDC42EP1, LGALS2,
SH3BP1, EFCAB6, PDXP, TUBB3, EFCAB6-AS1, SULT4A1, MIR659, MIR658, ANKRD54, GALR3, POLA1, ARX, MYH9, MCAT, BIK, PARVB, EIF3L, PDK3, SUPT20HL1, SACK1F, LOC100130899, TUBGCP6, MCM5, PHETA2, NAGA,
MAFF, MFNG, CARD10, GGA1, GCAT, H1-0, TRIOBP, PCYT1B, TTLL12, PACSIN2, SELENOO, MIR3667HG, SOX10, MIR4534, MIR33A, POLR2F, TTLL1, CBLL2, PRDX4, EIF2S3, SUPT20HL2, ZFX-AS1, ADSL, MIR217, MIR216A,
EFEMP1, NUP50-DT, TSPO, DEF8, MCHR1, GRAP2, SMDT1, NDUFA6, ENTHD1, TRABD, PANX2, MIR4766, ST13, CHADL, YY2, TNRC6B, ARFGAP3, C22orf23, ATP5MGL, ERLEC1, MICALL1, CHAC2, PHEX-AS1, PHEX, KLHL15,
PTCHD1, ZFX, CXorf58, PHF5A, WBP2NL, TOB2, MIR1281, DNAJB7, ACOT9, RBX1, CCDC85A, MIR216B, NUP50, KIAA0930, MIR1249, NFAM1, DNAL4, TOMM22, JOSD1, SUN2, CBX6, GTPBP1, MIR3682, PSME4, NPTXR,
GPR75, TMEM184B, CBX7, SCUBE1, SLC16A8, PICK1, SEPTIN3, PDGFB, CFAP36, PPP4R3B, CNKSR2, RNU12, CACNA1I, RPS19BP1, ATF4, CYB5R3, CCDC134, RPS27A

Low copy number (252):
CREG2 TUFT1 MID2 GLI3 C1QTNF3-AMACR MBTPS1 DPY19L1 ZNF608 FAR1 DEUP1 SPATA45 ITPRID1 ABCA13 CADM1 STK17A CRISPLD2 CNGB1 CBR3-AS1 NXN LOC375196 LINC00648 SLC8A1-AS1 HOMER1 SRP72 LIN52
ERBB4 UTY HNRNPLL SRSF7 MORN2 ARHGEF33 DHX57 GEMIN6 SOS1 STOX2 HACD2 NGF THUMPD2 TMEM178A CDKL4 TRPM3 LOC728819 DYNC2LI1 LOC388942 LINC02898 LINC01126 ZFP36L2 MTA3 HAAO OXER1
COX7A2L PKDCC ABCG5 CNBD1 SIX3 SIX2 SLC3A1 PPM1B LINC01121 LRPPRC KCNG3 NRCAM FBXL17 PREPL GRIN2B SPIDR CNTNAP2 ABCG8 UMODL1 LOC728730 MAP4K3 GALM GALNT18 PLEKHH2 MIR548AD
LOC401134 VCX3A LINC00102 CD99 CD99P1 ACTR3BP5 LINC00999 CA10 EML4 FGF12 DHRSX ASMT ZBED1 AKAP17A ASMTL P2RY8 SLC25A6 IL3RA CRLF2 MIR3690 ASMTL-AS1 CSF2RA SEPTIN7P9 SASH1 HSD17B7P2
GTPBP6 PLCXD1 LINC00685 PPP2R3B MIR4770 LOC100129055 ZNF33A SHOX CRHR1 ZNF25 ARSH ZNF37A ABCB5 DELEC1 LOC389906 MXRA5 LINC01546 ARSL ARSD ZNF33BP1 FGF14 ZNF248 NEGR1 MTRNR2L7 PBOV1
MARCHF8 ACACA LOC283070 SHLD2P1 CAMKMT ARFGEF3 SEC61A2 DHTKD1 NUDT5 PRKX ADGRB3 TUBB8 MIR4480 UPF2 ITGB1 THADA MIR4683 FZD8 CDC123 LOC257396 MOCS2 ARSF LINC00710 SFTA1P CELF2-AS2
GJD4 FAM238B FAM238A LINC00838 PROSER2-AS1 ECHDC3 CREM CYTOR CNTNAP3 GPR158-AS1 OTOAP1 ZEB1-AS1 NET1 UCN3 CALML3 TUBAL3 CALML5 ITIH2 KIN ATP5F1C ARHGAP12 PRKCQ-AS1 PRKCQ PDSS1 LYZL1
PTCHD3P1 CUL2 KIF5B CCDC7 LINC00837 PROSER2 MTPAP THNSL1 IL15RA ANKRD16 NBPF6 ITIH5 CACNA1C USP6NL MASTL ACBD5 LRRC37A6P ARL5B GATA3-AS1 APBB1IP GAD2 TAF3 BAMBI WAC-AS1 LYZL2
ODAD2 SFMBT2 JCAD MAP3K8 ENKUR FBH1 GDI2 TASOR2 NLGN4X CCNY RAB18 YME1L1 EPC1 SUV39H2 NEBL-AS1 GATA3 MYO3A MIR4675 MIR3155A MIR3155B ST8SIA6-AS1 HACD1 WAC LOC399715 MKX
MIR603 RAI14 MIR1915HG MIR1915 SKIDA1 PPIAP30 RPP38 RPP38-DT OLAH ACBD7 NEBL CCDC3 DCLRE1C MEIG1 SLC39A12-AS1 CFHR1 COMMD3 BMI1 COMMD3-BMI1 LOC100499489 SPAG6 LOC100130992 EBLN1 PTCHD3 CDNF
NRP1 ABI1
